Adverse Effects, Not Elsewhere Classified
Homo sapiens, Harmonizome dataset DisGeNET Gene-Disease Associations

Link: https://www.disgenet.org/browser/0/1/0/C0869220
Set type: disease
Association: gene-disease associations curated from genetic association studies
Measurement: genetic association by data aggregation from genome-wide association and other genetic association studies

Genes (54):
- ABCA2 (ATP binding cassette subfamily A member 2)
- ADARB2 (adenosine deaminase RNA specific B2 (inactive))
- AGPAT3 (1-acylglycerol-3-phosphate O-acyltransferase 3)
- ASTN2 (astrotactin 2)
- BCL6 (BCL6 transcription repressor)
- CAAP1 (caspase activity and apoptosis inhibitor 1)
- CCDC91 (coiled-coil domain containing 91)
- CELF2 (CUGBP Elav-like family member 2)
- CENPC (centromere protein C)
- COL13A1 (collagen type XIII alpha 1 chain)
- COL14A1 (collagen type XIV alpha 1 chain)
- CRYBB2 (crystallin beta B2)
- CTDP1 (CTD phosphatase 1)
- CTNNA3 (catenin alpha 3)
- CYP7B1 (cytochrome P450 family 7 subfamily B member 1)
- DPP10 (dipeptidyl peptidase like 10)
- EHD4 (EH domain containing 4)
- ELOVL2 (ELOVL fatty acid elongase 2)
- ESRRG (estrogen related receptor gamma)
- ETS1 (ETS proto-oncogene 1, transcription factor)
- EYA4 (EYA transcriptional coactivator and phosphatase 4)
- FBXL7 (F-box and leucine rich repeat protein 7)
- FHOD3 (formin homology 2 domain containing 3)
- GLS2 (glutaminase 2)
- HMGA2 (high mobility group AT-hook 2)
- IRF2 (interferon regulatory factor 2)
- KIFAP3 (kinesin associated protein 3)
- LAMA1 (laminin subunit alpha 1)
- LARGE1 (LARGE xylosyl- and glucuronyltransferase 1)
- LDLRAD4 (low density lipoprotein receptor class A domain containing 4)
- LRP1B (LDL receptor related protein 1B)
- MAD1L1 (mitotic arrest deficient 1 like 1)
- MAGI2 (membrane associated guanylate kinase, WW and PDZ domain containing 2)
- MTAP (methylthioadenosine phosphorylase)
- NAV2 (neuron navigator 2)
- NFIB (nuclear factor I B)
- NLGN1 (neuroligin 1)
- PAFAH1B1 (platelet activating factor acetylhydrolase 1b regulatory subunit 1)
- PLCB1 (phospholipase C beta 1)
- RIT2 (Ras like without CAAX 2)
- RPGR (retinitis pigmentosa GTPase regulator)
- RUNX3 (RUNX family transcription factor 3)
- SCAF4 (SR-related CTD associated factor 4)
- SOX13 (SRY-box transcription factor 13)
- ST14 (ST14 transmembrane serine protease matriptase)
- STAB2 (stabilin 2)
- STON1 (stonin 1)
- STON1-GTF2A1L (STON1-GTF2A1L readthrough)
- TLCD4 (TLC domain containing 4)
- TLCD4-RWDD3 (TLCD4-RWDD3 readthrough)
- TMEFF2 (transmembrane protein with EGF like and two follistatin like domains 2)
- TMEM233 (transmembrane protein 233)
- USF2 (upstream transcription factor 2, c-fos interacting)
- VWA3B (von Willebrand factor A domain containing 3B)
